Set: Anteromedial visual area, layer 6b
Species: Mus musculus
Database: Enrichr library Allen Brain Atlas
Set type: genes expressed above or below the brain average in a brain structure
Resource: http://www.brain-map.org/

Up-regulated or higher (301):
Abcb6, Actc1, Actl6b, Actr10, Adam15, Adamts4, Adgra1, Adnp2, Agxt2, Ak1, Ak2, Apba2, Apbb1ip, Aqp2, Arfgef1, Arfip2, Arhgap1, Arhgap25, Arhgap32, Arhgef3, Arl16, Atf7, Atp12a, Atp1a1, Atp2a2,
Atp6ap2, Atp8b2, Atpaf2, Atrx, Baz2a, Bhlhe40, Bltp1, Bmf, Bpifb3, C14ORF93, C17ORF53, C17ORF67, C19ORF66, Cacnb4, Calhm2, Camk1g, Cbr3, Ccar1, Ccdc12, Ccn1, Cd163, Cd79b, Cdc26, Cdc42se1, Cdh12,
Cdipt, Cdkn1a, Cenpb, Cggbp1, Chmp4c, Chrna9, Clk3, Cnn2, Col6a1, Crb2, Csta1, Ctns, Cxadr, CXORF56, Cyfip2, Dennd5b, Dhh, Dkk3, Dlst, Doc2a, Dolpp1, Dscc1, Dusp3, Dync2i1, Egfl7,
Eid1, Ell2, Ephb6, Eps15, Erp44, Etv2, Ezh1, Fadd, Fam3c, Fcgbp, Fem1b, Fgf23, Fgf5, Fgf8, Flad1, Fli1, Fndc4, Fos, Foxr2, Fpgt, Fzd1, Gabrp, Gadd45a, Gadd45b, Gale,
Gipc1, Gjd3, Glp2r, Gna12, Gnl1, Gon4l, Gpd2, Gpr161, Grk6, Grm3, H1f6, Hddc3, Hdlbp, Herc4, Hgs, Hmgcr, Hoxc12, Hrh1, Hs3st2, Hsf1, Hsf2bp, Ide, Ier5, Ift172, Igfbp4,
Igsf21, Igsf6, Igsf9b, Ikzf2, Il17a, Il18r1, Impdh1, Insm2, Itgal, Itgav, Katnal1, Kcnh5, Kcnn3, Kdm2a, Khdrbs3, KIAA1107, KIAA1462, Kif26a, Klf2, Klf9, Krt80, Lilra5, LOC102723903, Lratd2, Ly6e,
Mapk10, Lpcat4, Mef2d, Meis3, Mgrn1, Mical2, Midn, Mmgt1, Mnt, Mpp2, Mrpl48, Mrps34, Mtf2, Mybl1, Myh4, Myl4, Ndfip2, Ndst1, Ndufb7, Nectin2, Nemp1, Nfix, Nkapl, Arc, Nop53,
Nptx2, Nr0b1, Nr3c2, Nr4a1, Nr4a3, Ntrk2, Nudt4, Nup160, Nus1, Or10j5, Or2ag1, Or4n5, Osbpl3, Oxct1, Pak5, Pals1, Pamr1, Pcdha12, Pcdha9, PCDHGB3, Pcsk1, Pdlim1, Pex11a, Phf21b, Phlda1,
Pias2, Pim2, Pim3, Pip5k1a, Pla2g12a, Pomgnt1, Pop4, Ppid, Ppif, Ppm1l, Ppp2r5b, Ppp4r2, Pqbp1, Prickle1, Prkcb, Prrg4, Cap1, Psd3, Psmc3ip, Psmf1, Ptbp1, Ptges3l, Ptprs, Rab11fip4, Rab3d,
Rab3gap2, Rbm18, Rell1, Rfx1, Rgs7, Rhbdl2, Rhobtb2, Rnf8, Sack1f, Satb1, Satb2, Scarf1, Scg3, Scn11a, Scrg1, Scrn3, Sdk2, Sema3e, Sf3a3, Sgk2, Sharpin, Shb, Sin3a, Sirt6, Slc13a5,
Slc14a2, Slc16a13, Slfn5, Smap1, Smyd5, Snrnp25, Soat2, Sox8, Srp68, Sstr4, Stac2, Stx1b, Sypl2, Sytl2, Taf4, Tanc2, TAS2R40, Tbc1d22b, Tcf7l1, Tesmin, Tg, Ticam2, Tle1, Tle4, Tmem82,
Togaram1, Tpd52, Tph1, Tra2a, Trak2, Tram1l1, Trdmt1, Trib1, Ttbk1, Ttc21b, Txndc11, Ubash3a, Ubxn1, Ulk3, Upb1, Usp36, Vps13a, Vps13b, Wdr86, Wfikkn2, Wipf2, Ywhab, Zfp74, Zmiz1, Zmynd8,
ZNF226

Down-regulated or lower (300):
Abcc12, Acaa2, Ace, Acer1, Actr5, Adam28, Adamts12, Adamts6, Adcy7, Adgrg2, Afm, Agmo, Agr2, Aif1l, Alkbh1, Alkbh3, Amdhd2, Amy2b, Angpt1, Angptl4, Ankrd2, Ankrd22, Ap3s2, Apcs, Apex2,
Apool, Aqp4, Arhgef16, Atg7, Avpr2, B3gnt8, Bbox1, Bmx, Bpifb1, C10ORF11, C11ORF53, C12ORF29, C17ORF74, C19ORF24, C1ORF115, C1ORF189, C22ORF23, C9ORF64, Ca13, Calr3, Capsl, Capza1, Catsper3, Cav1, Ccdc63,
Ccdc78, Ccdc8, Ccne2, Cd320, Cd5l, Cd69, Cd74, Cd96, Cdc50b, Cdh17, Cdhr5, Cep55, Chrm5, Chtf18, Ciao1, Cib3, Clcc1, Clhc1, Cmtm7, Cndp1, Cntln, Col11a1, Col4a5, Colec12, Crybg2,
CSHL1, Ctnna3, Cul7, Cyp26a1, Cyp2e1, Cysltr1, D2hgdh, Dbx1, Dck, Dio1, Dlk1, Dnai7, Dnajc1, Dnali1, Dnmt3b, Dock7, Dpy19l4, Dsp, Dtna, DUSP13, Ebpl, Edem1, Elmo3, Elof1, Entpd2,
Ephx1, Ercc8, Fblim1, Fbxw10, Fcf1, Fkbp11, Frem2, Fut4, Gal, Garin5a, Gfra1, Ghr, Gimap4, Gkap1, Gli1, Glra1, Gmds, Gprin2, Haus8, Hck, Hcn3, Hdac10, Hmgcs2, Hopx, Hpgd,
Hsd17b14, Idh2, Ifit1, Ifrd2, Il24, Il6ra, Insl5, Iqcb1, Irf1, Isoc1, Itga1, Itga10, Itga2b, Kcne4, Kcnk7, Kctd9, Kdelr2, KIAA0391, Kif18a, Krt14, Krt17, Lamb2, Ldhc, Lgals8, LGALS9B,
Lhfpl3, Lim2, Lrch1, Lrrc14b, Lrrc46, Lsm10, Lsm5, Lyzl4, Mageb18, Magel2, Meox2, Mep1b, Mesp1, Mid1, Mlana, Mmp11, Mmp9, Morc4, Morn2, Msl1, Mtap, Mvk, Myh14, Mylk, Myo3b,
Naglu, Nalcn, Nanog, Ndufaf2, Nell1, Nhs, Nid1, Nmb, Myc, Notch4, Npbwr1, Nphs2, Nudt1, Oprm1, Or11h6, Or4c3, Or4m1, Or52d1, Or6f1, Osm, P2ry10, Pabpc4, Palb2, Pag1, Parva,
Pawr, Peg10, Pigf, Phox2a, Plaat5, Plcb3, Plin1, Plk3, Pnpla2, Pomt1, Ppih, Ppm1n, Pstpip1, Pth, Pts, Pudp, Qprt, Qrfp, Radil, Rbp1, Rbp3, Rec8, Rfk, Rfxank, Rhbdf2,
Ripk3, Rpl30, Rpp21, Rrad, Rtkn2, S100a8, Samhd1, Sardh, Scpep1, Sema3d, Serpind1, Serpinh1, Sgpp1, Sh2d1a, Sh2d1b1, Shh, Shmt1, Slc22a15, Slc25a24, Slc28a1, Slc2a4, Slc39a12, Slc6a19, Slfnl1, Snx22,
Sox13, Spag6, Spata13, Spo11, Srd5a3, Srebf1, Ss18, Steap1, Styxl2, Svopl, Sync, Tas1r2, Tas2r138, Tas2r146-ps1, TAS2R41, Tbc1d10c, Tbc1d4, Tceal7, Me1, Tcn2, Tex12, Tfpi, Tgif2lx1, Tigd4, Tlr1,
Tlr8, Tmc4, Tmem186, Tmem207, Tmpo, Tmub1, Tnk1, Trarg1, Ttc21a, Twsg1, Txnrd3, Upk1b, Usp18, Vav1, Vegfd, Xkr8, Yars2, Zbtb49, Zc3h8, Zdhhc12, Zfp518a, Zfp618, Zfp711, Zmpste24, Zswim3
